Gene set: TG(14:0/20:2n6/18:3(9Z,12Z,15Z))
Species: Homo sapiens
Database: Harmonizome dataset HMDB Metabolites of Enzymes
Link: http://www.hmdb.ca/metabolites/HMDB42594
Set type: metabolite
Association: protein-metabolite associations by manual literature curation
Measurement: association by literature curation

Genes (34):
- APOA1 (apolipoprotein A1)
- APOA4 (apolipoprotein A4)
- APOA5 (apolipoprotein A5)
- APOB (apolipoprotein B)
- APOC3 (apolipoprotein C3)
- APOE (apolipoprotein E)
- CD36 (CD36 molecule (CD36 blood group))
- CEL (carboxyl ester lipase)
- CES1 (carboxylesterase 1)
- CETP (cholesteryl ester transfer protein)
- CPT1A (carnitine palmitoyltransferase 1A)
- CPT1B (carnitine palmitoyltransferase 1B)
- CPT2 (carnitine palmitoyltransferase 2)
- DGAT1 (diacylglycerol O-acyltransferase 1)
- DGAT2 (diacylglycerol O-acyltransferase 2)
- LIPA (lipase A, lysosomal acid type)
- LIPC (lipase C, hepatic type)
- LIPE (lipase E, hormone sensitive type)
- LIPF (lipase F, gastric type)
- LIPG (lipase G, endothelial type)
- LPL (lipoprotein lipase)
- MGLL (monoglyceride lipase)
- MOGAT1 (monoacylglycerol O-acyltransferase 1)
- MOGAT2 (monoacylglycerol O-acyltransferase 2)
- MOGAT3 (monoacylglycerol O-acyltransferase 3)
- MTTP (microsomal triglyceride transfer protein)
- P4HB (prolyl 4-hydroxylase subunit beta)
- PLB1 (phospholipase B1)
- PNLIP (pancreatic lipase)
- PNLIPRP1 (pancreatic lipase related protein 1)
- PNLIPRP2 (pancreatic lipase related protein 2 (gene/pseudogene))
- PNPLA3 (patatin like domain 3, 1-acylglycerol-3-phosphate O-acyltransferase)
- PNPLA4 (patatin like domain 4, phospholipase and triacylglycerol lipase)
- SLC27A1 (solute carrier family 27 member 1)
